microRNA set: IL-5 Signaling Pathway
Species: Mus musculus
Database: miEAA, miRPathDB WikiPathways mature

microRNAs (12):
- mmu-miR-125a-5p
- mmu-miR-125b-5p
- mmu-miR-135a-2-3p
- mmu-miR-143-3p
- mmu-miR-155-5p
- mmu-miR-203-5p
- mmu-miR-23a-3p
- mmu-miR-29b-1-5p
- mmu-miR-34a-3p
- mmu-miR-5100
- mmu-miR-5130
- mmu-miR-669f-3p
